Organism: Homo sapiens
Source: Enrichr library HuBMAP ASCT plus B augmented w RNAseq Coexpression
Set type: marker genes of a cell type
Resource: https://hubmapconsortium.github.io/ccf-asct-reporter/

Genes (99):
- OLFML1 (olfactomedin like 1)
- COL14A1 (collagen type XIV alpha 1 chain)
- RBMS3 (RNA binding motif single stranded interacting protein 3)
- RILPL1 (Rab interacting lysosomal protein like 1)
- DENND2A (DENN domain containing 2A)
- SGIP1 (SH3GL interacting endocytic adaptor 1)
- SLIT3 (slit guidance ligand 3)
- ISLR (immunoglobulin superfamily containing leucine rich repeat)
- COL1A2 (collagen type I alpha 2 chain)
- SHROOM4 (shroom family member 4)
- ZNF423 (zinc finger protein 423)
- SULF1 (sulfatase 1)
- ABCA8 (ATP binding cassette subfamily A member 8)
- BGN (biglycan)
- ADAMTS4 (ADAM metallopeptidase with thrombospondin type 1 motif 4)
- MASP1 (MBL associated serine protease 1)
- FLT1 (fms related receptor tyrosine kinase 1)
- ADAM33 (ADAM metallopeptidase domain 33)
- COL3A1 (collagen type III alpha 1 chain)
- JAM2 (junctional adhesion molecule 2)
- BNC2 (basonuclin zinc finger protein 2)
- CDH11 (cadherin 11)
- SVEP1 (sushi, von Willebrand factor type A, EGF and pentraxin domain containing 1)
- CCDC80 (coiled-coil domain containing 80)
- PTGIS (prostaglandin I2 synthase)
- DCN (decorin)
- OGN (osteoglycin)
- PRRX1 (paired related homeobox 1)
- DDR2 (discoidin domain receptor tyrosine kinase 2)
- GALNT16 (polypeptide N-acetylgalactosaminyltransferase 16)
- BOC (BOC cell adhesion associated, oncogene regulated)
- LMOD1 (leiomodin 1)
- PDPN (podoplanin)
- PDGFRA (platelet derived growth factor receptor alpha)
- NTM (neurotrimin)
- GREM1 (gremlin 1, DAN family BMP antagonist)
- LAMA4 (laminin subunit alpha 4)
- PKNOX2 (PBX/knotted 1 homeobox 2)
- ANGPT2 (angiopoietin 2)
- ARHGAP28 (Rho GTPase activating protein 28)
- ZNF521 (zinc finger protein 521)
- ACVRL1 (activin A receptor like type 1)
- CLDN11 (claudin 11)
- PREX2 (phosphatidylinositol-3,4,5-trisphosphate dependent Rac exchange factor 2)
- DACT3 (dishevelled binding antagonist of beta catenin 3)
- FLRT2 (fibronectin leucine rich transmembrane protein 2)
- ADGRL4 (adhesion G protein-coupled receptor L4)
- TMEM119 (transmembrane protein 119)
- COL8A1 (collagen type VIII alpha 1 chain)
- PODN (podocan)
- ITGA8 (integrin subunit alpha 8)
- WNT2B (Wnt family member 2B)
- C3orf70 (chromosome 3 open reading frame 70)
- ADAMTS2 (ADAM metallopeptidase with thrombospondin type 1 motif 2)
- LDB2 (LIM domain binding 2)
- ANGPTL2 (angiopoietin like 2)
- RUNX1T1 (RUNX1 partner transcriptional co-repressor 1)
- NOX4 (NADPH oxidase 4)
- APCDD1 (APC down-regulated 1)
- PAMR1 (peptidase domain containing associated with muscle regeneration 1)
- GALNT15 (polypeptide N-acetylgalactosaminyltransferase 15)
- PRELP (proline and arginine rich end leucine rich repeat protein)
- CPXM2 (carboxypeptidase X, M14 family member 2)
- CLEC14A (C-type lectin domain containing 14A)
- ITGA11 (integrin subunit alpha 11)
- TTC28 (tetratricopeptide repeat domain 28)
- FIBIN (fin bud initiation factor homolog)
- PLPP3 (phospholipid phosphatase 3)
- PCDH18 (protocadherin 18)
- NAV1 (neuron navigator 1)
- CXCL12 (C-X-C motif chemokine ligand 12)
- VSTM4 (V-set and transmembrane domain containing 4)
- WTIP (WT1 interacting protein)
- HIF3A (hypoxia inducible factor 3 subunit alpha)
- ENPP2 (ectonucleotide pyrophosphatase/phosphodiesterase 2)
- FNDC1 (fibronectin type III domain containing 1)
- FGD5 (FYVE, RhoGEF and PH domain containing 5)
- TCF4 (transcription factor 4)
- MAGI2 (membrane associated guanylate kinase, WW and PDZ domain containing 2)
- COL6A3 (collagen type VI alpha 3 chain)
- DAAM2 (dishevelled associated activator of morphogenesis 2)
- ABI3BP (ABI family member 3 binding protein)
- FBN1 (fibrillin 1)
- CACNA1C (calcium voltage-gated channel subunit alpha1 C)
- PDZRN3 (PDZ domain containing ring finger 3)
- EPB41L3 (erythrocyte membrane protein band 4.1 like 3)
- COLEC12 (collectin subfamily member 12)
- RFTN2 (raftlin family member 2)
- ITIH5 (inter-alpha-trypsin inhibitor heavy chain 5)
- RHOJ (ras homolog family member J)
- STON1 (stonin 1)
- SLIT2 (slit guidance ligand 2)
- ELN (elastin)
- ARHGAP20 (Rho GTPase activating protein 20)
- PEAK1 (pseudopodium enriched atypical kinase 1)
- FGF10 (fibroblast growth factor 10)
- PCDHGB6 (protocadherin gamma subfamily B, 6)
- LUM (lumican)
- PHLDB1 (pleckstrin homology like domain family B member 1)

Gene set: Vlmc L1-5 Pdgfra Colec12 (id:622)
